Gene list: Spermatozoon
Species: Homo sapiens
Database: Enrichr library Jensen TISSUES
Set type: genes or proteins expressed in a tissue or cell type
Resource: http://tissues.jensenlab.org/

Genes (14):
- ODF1 (outer dense fiber of sperm tails 1)
- EXO1 (exonuclease 1)
- PRM2 (protamine 2)
- IZUMO4 (IZUMO family member 4)
- WARS1 (tryptophanyl-tRNA synthetase 1)
- DNAI1 (dynein axonemal intermediate chain 1)
- OR7A5 (olfactory receptor family 7 subfamily A member 5)
- SPACA3 (sperm acrosome associated 3)
- CCIN (calicin)
- AKAP4 (A-kinase anchoring protein 4)
- ATP1B1 (ATPase Na+/K+ transporting subunit beta 1)
- AKAP3 (A-kinase anchoring protein 3)
- SPATA6 (spermatogenesis associated 6)
- CD46 (CD46 molecule)
